# Stromal Cells

Organism: Homo sapiens
Source: miEAA, miRWalk Organs mature

microRNAs (9):
- hsa-miR-369-5p
- hsa-miR-196b-5p
- hsa-miR-346
- hsa-miR-125b-5p
- hsa-miR-199a-5p
- hsa-miR-125a-5p
- hsa-let-7f-5p
- hsa-miR-222-3p
- hsa-miR-26a-5p
